# Usher syndrome type 1D

Organism: Drosophila melanogaster
Source: Alliance of Genome Resources disease annotations
Evidence codes: IEA electronic annotation

An Usher syndrome type 1 that has material basis in homozygous or compound heterozygous mutation in the CDH23 gene on chromosome 10q22.

Associated genes (3):
- Cad87A (Cadherin 87A): implicated via orthology, IEA based on CDH23 (Hsa)
- Cad99C (Cadherin 99C): implicated via orthology, IEA based on PCDH15 (Hsa)
- Cad88C (Cadherin 88C): implicated via orthology, IEA based on Cdh23 (Mmu)

Identifier: DOID:0110831
Synonyms: USH1D; Usher syndrome, type ID
Parent terms: is a digenic disease; is a Usher syndrome type 1
